Organism: Homo sapiens
Source: Enrichr library DepMap CRISPR GeneDependency CellLines 2023
Set type: genes whose CRISPR knockout reduces the fitness of a cancer cell line
Resource: https://depmap.org/

Genes (451):
AARSD1, ABCA12, ABCA6, ABCD1, ACADL, ADAT3, ADSS2, AK3, AK9, AKR1C3, ALAS1, ALX3, AMY2A, ANGPTL3, ANKIB1, ANKRD36, ANP32B, APH1A, AQP12B, ARF1, ARF6, ARMC10, ARMC5, ARNT, ASCL5,
ASH2L, ATP23, ATP5MC1, ATP5MGL, ATP5PF, ATP6V0A1, ATP6V0E1, ATXN10, AZIN1, B3GAT3, BAP1, BAZ1B, BCS1L, BET1, BNIP2, BOLA3, BORCS5, BRAT1, BTAF1, C14orf39, C18orf32, C1D, C1orf122, C1QTNF4, C2orf68,
CACYBP, CAD, CADM4, CAMLG, CAPS2, CARM1, CCNC, CCP110, CDCA3, CDK6, CDKL4, CDX2, CEBPB, CEP350, CHKA, CHMP1A, CHTOP, CISD2, CIT, CMC1, CNN2, CNOT9, COA5, COG2, COMMD6,
COMMD8, COX6B1, COXFA4, CRAMP1, CS, CSTF2, CTAG2, CTBP2, CTC1, CXADR, CXCL1, CYC1, DARS2, DDX1, DDX19B, DEFB129, DNAJC16, DPM1, DPM3, DRAP1, DSTN, EED, EEF1A1, EEIG2, EFR3A,
EGFR, EIF5B, EMC1, EMC4, ERBB2, ESRRA, EXOC2, EXOC7, EXTL2, FADD, FAM177B, FAM220A, FAM50A, FAR2, FASN, FCGR1A, FCHO2, FDFT1, FDX1, FERMT1, FOXL2, FPGS, FURIN, G3BP2, GART,
GATAD2A, GCN1, GET1, GET4, GFM1, GGA3, GLIPR1L1, GLRX, GLRX5, GLUL, GPR142, GRAP, GYPA, H1-2, H2AC8, H2BC14, H3-4, H3C1, H3C11, HAPLN2, HJV, HNF1A, HNF4A, HNRNPA1L2, HNRNPA3,
HNRNPR, HPGDS, HSF1, HUS1, IDI1, IGF1R, IL3, ILK, INHBE, INS, INTS14, INTS4, IPMK, IRS2, ISCA1, ISYNA1, ITGAV, ITGB5, JMY, KATNB1, KCNJ9, KCTD10, KDELR3, KDM5C, KHDC4,
KIF14, KIF2C, KLF5, KMT2D, KNTC1, KPNA4, KRABD5, KRAS, KRT31, KRT8, KRTAP10-9, KRTAP21-1, KRTAP5-1, KRTAP5-3, KRTAP9-6, KRTCAP2, LARP6, LCE1F, LCE2C, LEMD2, LETMD1, LIAS, LIN28B, LIPT1, LRRC1,
LSM12, LTBP3, LYRM2, MAN1C1, MANF, MAP1LC3B2, MAP2K5, MAP3K2, MCMBP, MDH2, MED10, MED23, MED24, MICOS10, MIOS, MPHOSPH6, MRE11, MRPL12, MRPL28, MRPL47, MRPS27, MRPS35, MRPS6, MS4A5, MSL1,
MTA2, MTHFD1, MUC20, MYO1H, NAMPT, NARS2, NASP, NCKAP1, NCOA4, NCOA6, NCOR2, NDE1, NDP, NDUFA1, NDUFA13, NDUFA2, NDUFA3, NDUFA6, NDUFA8, NDUFA9, NDUFAF3, NDUFAF7, NDUFB1, NDUFB4, NDUFS1,
NDUFS2, NDUFS7, NDUFV1, NDUFV2, NFKBIE, NFYA, NME2, NME5, NPM1, NUFIP2, OLFML3, ORC2, ORC3, PAIP2, PALS2, PAN2, PAXIP1, PDCL2, PDHB, PDSS1, PEF1, PFAS, PFKM, PGAP6, PHF23,
PI4KB, PIK3CA, PIK3R4, PKIG, PLAGL2, PMVK, PNKP, POLR3G, POM121, PRCC, PREPL, PRPF39, PSG6, PSG8, PSMF1, PSMG1, PTK2, PTRH2, PTTG1, PXMP2, QRSL1, RAB10, RAB24, RAB28, RAB5IF,
RAB7A, RAD23A, RAF1, RAPGEFL1, RARS2, RBIS, RBM15, RBM5, RBM6, RELA, RHBDF1, RHOH, RHOT1, RHPN1, RIC8A, RNASEK, RNF128, RNF168, RNF40, RPL13A, RPL15, RPL21, RPL23A, RPL35A, RPL36A,
RPL6, RPL7L1, RPRD1B, RPS10, RPS2, RPSA, RRN3, RSAD1, RSRC2, SACK1D, SAMD4B, SAMHD1, SCAF4, SCRT1, SCYL1, SDHA, SDHAF1, SDHB, SEPSECS, SERP1, SETD2, SETDB1, SFR1, SFTPA1, SHC1,
SHOC2, SIGLEC8, SINHCAF, SIVA1, SLC25A38, SLC25A5, SLC3A2, SLF1, SLIRP, SLTM, SMG1, SMIM3, SNORC, SNRPD3, SORT1, SOWAHC, SOX9, SPAG9, SPMIP10, SPRR1B, SREK1, SSBP4, SSH1, SSX5, STK3,
STN1, STRC, STRIP1, STT3A, STX4, STXBP3, SUB1, SUMO2, SUZ12, SV2A, TAF13, TAF1D, TAF7L, TAF9, TAX1BP1, TBL1XR1, TCERG1, TCF7L2, TEN1, TEX44, TFAP4, TIAL1, TIMM50, TIMMDC1, TIPRL,
TLCD4, TMEM129, TMEM208, TMOD4, TMTC3, TOX4, TP53BP2, TPBGL, TPRKB, TRAF7, TRIP13, TRIR, TSC2, TSPAN31, TTC7A, UBA6, UBC, UBXN2A, UCHL5, UMPS, USP32, VCL, VMA21, VOPP1, VPS16,
VPS4A, VPS4B, VPS52, VPS53, VPS54, VTI1B, WAPL, WASF2, WDR36, WDR48, WDR70, WDR73, XRCC2, XRCC4, YAP1, YJEFN3, ZBTB7A, ZMYND8, ZNF267, ZNF273, ZNF285, ZNF317, ZNF69, ZNF730, ZNF83,
ZRANB2

Gene set: RCM-1
